Organism: Homo sapiens
Source: Harmonizome dataset CTD Gene-Chemical Interactions
Set type: chemical
Association: gene-chemical associations by manual literature curation
Measurement: association by literature curation

Genes (9):
- CASP3 (caspase 3)
- CXCL8 (C-X-C motif chemokine ligand 8)
- CYP1A1 (cytochrome P450 family 1 subfamily A member 1)
- CYP1A2 (cytochrome P450 family 1 subfamily A member 2)
- DDC (dopa decarboxylase)
- MAOA (monoamine oxidase A)
- PARP1 (poly(ADP-ribose) polymerase 1)
- TH (tyrosine hydroxylase)
- TPH1 (tryptophan hydroxylase 1)

Gene set: 3-amino-1,4-dimethyl-5H-pyrido(4,3-b)indole
A pyridoindole that has formula C13H13N3. (Chemical Entities of Biological Interest Ontology, CHEBI_82376)
Link: http://ctdbase.org/detail.go?type=chem&acc=C019132
